cell development
Mus musculus, Gene Ontology annotations

The cellular developmental process in which a specific cell progresses from an immature to a mature state. Cell development start once cell commitment has taken place.

Identifier: GO:0048468
Parent terms: is a anatomical structure development; is a cellular developmental process; part of cell differentiation
Child terms with annotated genes: chondrocyte development (32); epithelial cell development (234); osteoblast development (19); corneocyte development (4); germ cell development (511); programmed cell death involved in cell development (13); mesenchymal cell development (8); glial cell development (145); hemopoiesis (850); eosinophil differentiation (7); cell maturation (225); developmental cell growth (133); myoblast development (3); neuron development (1023); stem cell development (77); muscle cell development (207); cardiac cell development (89); notochord cell development (1); somatotropin secreting cell development (2); chorionic trophoblast cell development (1); establishment of blood-brain barrier (17); pigment cell development (2); renal interstitial fibroblast development (2); mesangial cell development (6); bone cell development (10); establishment of blood-retinal barrier (5)
Aspect: biological process
Further genes annotated only to more specific terms: 2687
Evidence codes: IBA biological aspect of ancestor; IDA direct assay; IEA electronic annotation; IGI genetic interaction; IMP mutant phenotype

Genes annotated directly (34):
- Irx5 (Iroquois homeobox 5): acts upstream of or within, IMP (occurs in retina) PMID:16182275 | involved in, IBA
- Tcf3 (transcription factor 3): acts upstream of or within, IGI with Id2 (occurs in mature natural killer cell; occurs in bone marrow) PMID:17452521
- Hsf4 (heat shock transcription factor 4): acts upstream of or within, IMP (occurs in crystallin accumulating cell; occurs in lens) PMID:15593327
- Irf6 (interferon regulatory factor 6): acts upstream of or within, IMP (occurs in keratinocyte; occurs in skin) PMID:17041603; IMP (occurs in basal cell; occurs in skin) PMID:17041603
- Pex5 (peroxisomal biogenesis factor 5): acts upstream of or within, IMP (occurs in hepatocyte; occurs in liver) PMID:9288097
- Nkx2-2 (NK2 homeobox 2): acts upstream of or within, IMP (occurs in oligodendrocyte; occurs in forebrain) PMID:11526078; IMP (occurs in oligodendrocyte; occurs in midbrain) PMID:11526078; IMP (occurs in oligodendrocyte; occurs in spinal cord) PMID:11526078
- Cyb5r4 (cytochrome b5 reductase 4): acts upstream of or within, IMP (occurs in type B pancreatic cell) PMID:15247412
- Lef1 (lymphoid enhancer binding factor 1): acts upstream of or within, IGI with Mitf (occurs in melanocyte) PMID:15729346
- Chtf18 (CTF18, chromosome transmission fidelity factor 18): acts upstream of or within, IMP (results in development of spermatogonium) PMID:23133398
- Smc2 (structural maintenance of chromosomes 2): involved in, IMP (part of B cell differentiation; results in development of B cell) PMID:23531880
- Ercc1 (excision repair cross-complementing rodent repair deficiency, complementation group 1): acts upstream of or within, IMP (occurs in hepatocyte; occurs in liver parenchyma) PMID:10834928; IMP (occurs in binucleate cell; occurs in liver parenchyma) PMID:10834928
- Foxe3 (forkhead box E3): acts upstream of or within, IMP (occurs in crystallin accumulating cell; occurs in lens vesicle anterior epithelium) PMID:16199865
- Foxa2 (forkhead box A2): acts upstream of or within, IMP (occurs in pancreatic A cell; occurs in islets of Langerhans) PMID:15680365
- Dct (dopachrome tautomerase): acts upstream of or within, IMP (occurs in melanocyte; occurs in skin) PMID:15060160
- Ferd3l (Fer3 like bHLH transcription factor): acts upstream of or within, IMP (occurs in neural tube floor plate) PMID:20460368
- Id2 (inhibitor of DNA binding 2): acts upstream of or within, IGI with Tcf3 (occurs in mature natural killer cell; occurs in bone marrow) PMID:17452521
- Gjc1 (gap junction protein, gamma 1): acts upstream of or within, IMP (occurs in cardiac muscle cell; occurs in heart) PMID:14681043
- Ezh2 (enhancer of zeste 2 polycomb repressive complex 2 subunit): involved in, IMP (part of B cell differentiation; results in development of B cell) PMID:23531880
- Gata1 (GATA binding protein 1): acts upstream of or within, IMP (occurs in megakaryocyte) PMID:9233806
- Pla2g3 (phospholipase A2, group III): acts upstream of or within, IMP (occurs in mast cell) PMID:23624557
- Phox2b (paired-like homeobox 2b): acts upstream of or within, IMP (occurs in chromaffin cell; occurs in adrenal cortex) PMID:15733675
- Ncaph (non-SMC condensin I complex, subunit H): involved in, IMP (part of B cell differentiation; results in development of B cell) PMID:23531880
- Bmp7 (bone morphogenetic protein 7): acts upstream of or within, IDA PMID:15831470
- Gak (cyclin G associated kinase): acts upstream of or within, IMP (results in development of hepatocyte) PMID:18434600
- Maf (MAF bZIP transcription factor): acts upstream of or within, IMP (occurs in crystallin accumulating cell; occurs in lens fiber) PMID:10603348
- Shh (sonic hedgehog signaling molecule): acts upstream of or within, IMP (occurs in Purkinje cell; occurs in cerebellum) PMID:15183722; IMP (occurs in amacrine cell; occurs in retina) PMID:16236765; IMP (occurs in retinal cone cell; occurs in retina) PMID:16236765; IMP (occurs in retina horizontal cell; occurs in retina) PMID:16236765 | involved in, IEA
- Traf6 (TNF receptor-associated factor 6): acts upstream of or within, IMP (occurs in epithelial cell; occurs in thymus primordium) PMID:15705807
- Yy1 (YY1 transcription factor): involved in, IMP (part of B cell differentiation; results in development of B cell) PMID:23531880; IBA
- Igf1 (insulin-like growth factor 1): acts upstream of or within, IMP (occurs in somatotropin secreting cell; occurs in adenohypophysis) PMID:10465256; IMP (occurs in prolactin secreting cell; occurs in adenohypophysis) PMID:10465256
- Skor2 (SKI family transcriptional corepressor 2): acts upstream of or within, IMP PMID:24491816
- Arid5b (AT-rich interaction domain 5B): acts upstream of or within, IMP (occurs in adipocyte) PMID:17962384
- Smc4 (structural maintenance of chromosomes 4): involved in, IMP (part of B cell differentiation; results in development of B cell) PMID:23531880
- Smo (smoothened, frizzled class receptor): acts upstream of or within, IMP (occurs in ameloblast; occurs in enamel organ) PMID:12403705; IMP (occurs in ameloblast; occurs in molar) PMID:12403705
- Fasn (fatty acid synthase): acts upstream of or within, IMP (part of establishment of endothelial intestinal barrier; occurs in intestine; results in development of goblet cell) PMID:25565205

Genes annotated directly: involved in, IEA (20):
- Itgb1 (integrin beta 1 (fibronectin receptor beta))
- Megf10 (multiple EGF-like-domains 10)
- Dhh (desert hedgehog)
- Runx3 (runt related transcription factor 3)
- Met (met proto-oncogene, receptor tyrosine kinase)
- Jag1 (jagged 1)
- Trem2 (triggering receptor expressed on myeloid cells 2)
- Trp73 (transformation related protein 73)
- Cfh (complement component factor h)
- Lama5 (laminin, alpha 5)
- Inhba (inhibin beta-A)
- Runx1 (runt related transcription factor 1)
- Farp2 (FERM, RhoGEF and pleckstrin domain protein 2)
- Ank3 (ankyrin 3, epithelial)
- Trp53 (transformation related protein 53)
- Runx2 (runt related transcription factor 2)
- Ank2 (ankyrin 2, brain)
- Ank1 (ankyrin 1, erythroid)
- Trp63 (transformation related protein 63)
- Mecp2 (methyl CpG binding protein 2)

Genes annotated directly: involved in, IBA (10):
- Axin1 (axin 1)
- Axin2 (axin 2)
- Irx1 (Iroquois homeobox 1)
- Irx2 (Iroquois homeobox 2)
- Irx3 (Iroquois related homeobox 3)
- Irx4 (Iroquois homeobox 4)
- Irx6 (Iroquois homeobox 6)
- Mkx (mohawk homeobox)
- Yy2 (Yy2 transcription factor)
- Zfp42 (zinc finger protein 42)
